Disease: neuronal ceroid lipofuscinosis 2
Species: Rattus norvegicus
Database: Alliance of Genome Resources disease annotations
Description: A neuronal ceroid lipofuscinosis that is characterized by 'curvilinear' profile lipopigment pattern and has material basis in homozygous or compound heterozygous mutation in the TPP1 gene on chromosome 11p15.
Identifier: DOID:0110726
Synonyms: CLN2; Jansky-Bielschowsky disease; neuronal ceroid lipofuscinosis 2 variable age at onset; neuronal ceroid lipofuscinosis type 2
Parent terms: is a autosomal recessive disease; is a neuronal ceroid lipofuscinosis
Evidence codes: IEA electronic annotation

Associated genes (1):
- Tpp1 (tripeptidyl peptidase 1): implicated via orthology, IEA based on TPP1 (Hsa), Tpp1 (Mmu), tpp1 (Dre)
